Breast Cancer, Familial (part 1 of 3)
Rattus norvegicus, Rat Genome Database disease ontology annotations

Identifier: DOID:9008952
Synonyms: familial cancer of breast
Parent terms: is a breast cancer
Child terms with annotated genes: Breast Cancer, Familial Male (1)
Evidence codes: ISO sequence orthology

Genes annotated directly (412):
- Aars1: ISO from ClinVar PMID:17576681
- Aars2: ISO from ClinVar PMID:25741868
- Abca4: ISO from ClinVar PMID:10090887
- Abcb4: ISO from ClinVar PMID:28492532
- Abcc6: ISO from ClinVar; ISO from ClinVar PMID:12384774
- Abcc8: ISO from ClinVar PMID:10426386
- Abcd4: ISO from ClinVar PMID:25741868
- Acadsb: ISO from ClinVar PMID:16199547
- Actg1: ISO from ClinVar PMID:24033266
- Acvr2b: ISO from ClinVar PMID:25741868
- Ada (adenosine deaminase): ISO from ClinVar PMID:28492532
- Adamts10: ISO from ClinVar PMID:25741868
- Adamts13: ISO from ClinVar PMID:25741868
- Adamts9: ISO from ClinVar PMID:25741868
- Adgrg1: ISO from ClinVar PMID:15044805
- Adgrv1: ISO from ClinVar PMID:28492532
- Afg2a: ISO from ClinVar PMID:16199547
- Agrn: ISO from ClinVar PMID:25741868
- Ahcy: ISO from ClinVar PMID:28492532
- Aip: ISO from ClinVar PMID:22720333
- Aire: ISO from ClinVar PMID:25741868
- Ak2: ISO from ClinVar PMID:28492532
- Akap9: ISO from ClinVar PMID:23861362
- Akt1: ISO from ClinVar PMID:17576681
- Aldh7a1 (aldehyde dehydrogenase 7 family, member A1): ISO from ClinVar PMID:17576681
- Alg6: ISO from ClinVar PMID:28492532
- Alg8: ISO from ClinVar PMID:25741868
- Ankk1: ISO from ClinVar PMID:25741868
- Anks3: ISO from ClinVar PMID:25741868
- Ankzf1: ISO from ClinVar PMID:28492532
- Anxa11: ISO from ClinVar PMID:17576681
- Ap3b1: ISO from ClinVar PMID:25741868
- Ap5z1: ISO from ClinVar PMID:25741868
- Apc: ISO from ClinVar PMID:20301519
- Arsg: ISO from ClinVar PMID:25741868
- Arsl: ISO from ClinVar PMID:25741868
- Aspm: ISO from ClinVar; ISO from ClinVar PMID:18414213
- Atm: ISO from ClinVar PMID:100011; ISO from ClinVar PMID:10023947; ISO from ClinVar PMID:22927308; 9 more
- Atp2a1: ISO from ClinVar PMID:10914677
- Atp6v1a: ISO from ClinVar PMID:28492532
- Atr: ISO from ClinVar PMID:25741868
- B3gat3: ISO from ClinVar PMID:28492532
- Bard1: ISO from ClinVar PMID:1; ISO from ClinVar PMID:11807980; ISO from ClinVar PMID:37262986; 1 more
- Bbs4: ISO from ClinVar PMID:28492532
- Bcl11a: ISO from ClinVar PMID:25741868
- Bmper: ISO from ClinVar PMID:28492532
- Braf: ISO from ClinVar PMID:25741868
- Brat1: ISO from ClinVar PMID:16199547
- Brca1: ISO from ClinVar PMID:10090482; ISO from ClinVar PMID:10340909; ISO from ClinVar PMID:1673748; 12 more
- Brca2: ISO from ClinVar PMID:10359546; ISO from ClinVar PMID:23633455; ISO from ClinVar PMID:30415210; 1 more
- Brip1: ISO from ClinVar PMID:11301010; ISO from ClinVar PMID:31980526
- Brwd3: ISO from ClinVar PMID:25741868
- C8h11orf65: ISO from ClinVar PMID:100011; ISO from ClinVar PMID:26380989; ISO from ClinVar PMID:26439923; 3 more
- Ca8: ISO from ClinVar PMID:25741868
- Cad: ISO from ClinVar PMID:25741868
- Calm1: ISO from ClinVar PMID:28492532
- Cars2: ISO from ClinVar PMID:25741868
- Cask: ISO from ClinVar PMID:25741868
- Casp8: ISO from ClinVar PMID:25741868
- Cc2d1a: ISO from ClinVar PMID:25741868
- Cc2d2a: ISO from ClinVar PMID:25741868
- Ccdc88c: ISO from ClinVar PMID:18414213
- Ccm2: ISO from ClinVar PMID:25741868
- Cdan1: ISO from ClinVar PMID:25741868
- Cdh1: ISO from ClinVar PMID:10357799
- Cdh23: ISO from ClinVar; ISO from ClinVar PMID:12075507
- Cdin1: ISO from ClinVar PMID:25741868
- Cep104: ISO from ClinVar PMID:25741868
- Cep135: ISO from ClinVar PMID:16199547
- Cep164: ISO from ClinVar PMID:25741868
- Cep290: ISO from ClinVar PMID:25741868
- Cep63: ISO from ClinVar; ISO from ClinVar PMID:18414213
- Cep83: ISO from ClinVar PMID:25741868
- Cfb: ISO from ClinVar PMID:25741868
- Chd1l: ISO from ClinVar PMID:28492532
- Chek2 (checkpoint kinase 2): ISO from ClinVar PMID:10617473; ISO from ClinVar PMID:28125078; ISO from ClinVar PMID:28135048; 4 more
- Chrnd: ISO from ClinVar PMID:25741868
- Cib1: ISO from ClinVar PMID:25741868
- Clcn4: ISO from ClinVar PMID:25741868
- Clpb: ISO from ClinVar PMID:25597510
- Cntnap2: ISO from ClinVar PMID:18414213
- Cog1: ISO from ClinVar PMID:28492532
- Cog6: ISO from ClinVar PMID:28492532
- Col11a2: ISO from ClinVar PMID:25741868
- Col12a1: ISO from ClinVar PMID:28492532
- Col13a1: ISO from ClinVar PMID:25741868
- Col1a1 (collagen type I alpha 1 chain): ISO from ClinVar PMID:16199547
- Col1a2: ISO from ClinVar PMID:11007540
- Col27a1: ISO from ClinVar PMID:16199547
- Col4a1: ISO from ClinVar PMID:25741868
- Col4a2: ISO from ClinVar PMID:16199547
- Col4a4: ISO from ClinVar PMID:24033266
- Col6a2: ISO from ClinVar PMID:15689448
- Col6a3 (collagen type VI alpha 3 chain): ISO from ClinVar PMID:15689448
- Col9a1: ISO from ClinVar PMID:17576681
- Col9a2: ISO from ClinVar PMID:17576681
- Coq8a: ISO from ClinVar PMID:25131622
- Cpa1 (carboxypeptidase A1): ISO from ClinVar PMID:25741868
- Cplane1: ISO from ClinVar PMID:25741868
- Cpz: ISO from ClinVar PMID:25741868
- Csde1: ISO from ClinVar PMID:28492532
- Ctps1: ISO from ClinVar PMID:17576681
- Cwf19l1: ISO from ClinVar PMID:25741868
- Cyp2b3: ISO from ClinVar PMID:15622315
- Cyp2d4: ISO from ClinVar PMID:15159443
- Dars2: ISO from ClinVar PMID:25741868
- Dchs1: ISO from ClinVar PMID:28492532
- Dclre1c: ISO from ClinVar PMID:28492532
- Dctn1: ISO from ClinVar PMID:19506225
- Ddost: ISO from ClinVar PMID:25741868
- Ddx11 (DEAD/H-box helicase 11): ISO from ClinVar PMID:25741868
- Depdc5: ISO from ClinVar PMID:25741868
- Dgke: ISO from ClinVar PMID:19329342
- Diaph1: ISO from ClinVar PMID:25741868
- Dis3: ISO from ClinVar PMID:25741868
- Dnai1: ISO from ClinVar PMID:24033266
- Dnajb11: ISO from ClinVar PMID:25741868
- Dnajc13: ISO from ClinVar PMID:25393719
- Dnajc6: ISO from ClinVar PMID:25741868
- Dnm2: ISO from ClinVar PMID:25741868
- Dnmt1: ISO from ClinVar PMID:28492532
- Dnmt3b: ISO from ClinVar PMID:24033266
- Dock7: ISO from ClinVar PMID:28492532
- Dpyd: ISO from ClinVar; ISO from ClinVar PMID:10071185
- Drc4: ISO from ClinVar PMID:28492532
- Dsc2: ISO from ClinVar PMID:25741868
- Dsp (desmoplakin): ISO from ClinVar PMID:28492532
- Dysf: ISO from ClinVar PMID:25741868
- Efhc1: ISO from ClinVar PMID:25741868
- Elmod3: ISO from ClinVar PMID:25741868
- Eln: ISO from ClinVar PMID:17576681
- Enpp1: ISO from ClinVar PMID:28492532
- Epcam: ISO from ClinVar PMID:11857745; ISO from ClinVar PMID:23462293
- Ephb4 (EPH receptor B4): ISO from ClinVar PMID:25741868
- Erbb2: ISO from ClinVar PMID:17576681
- Erbb4: ISO from ClinVar PMID:25741868
- Ercc2: ISO from ClinVar PMID:15982307
- Esr1: ISO from ClinVar PMID:10945602
- Exo1: ISO from ClinVar PMID:28492532
- Ext2: ISO from ClinVar PMID:25741868
- F8: ISO from ClinVar PMID:10609755
- Fan1 (FANCD2 and FANCI associated nuclease 1): ISO from ClinVar PMID:28492532
- Fancb: ISO from ClinVar PMID:28492532
- Fancd2 (FA complementation group D2): ISO from ClinVar PMID:17436244
- Fanci: ISO from ClinVar PMID:25741868
- Fancm: ISO from ClinVar PMID:17289582
- Fas: ISO from ClinVar PMID:28492532
- Fat1: ISO from ClinVar PMID:28492532
- Fbn1: ISO from ClinVar PMID:24033266
- Fbp1: ISO from ClinVar PMID:25741868
- Fbxo7: ISO from ClinVar PMID:28492532
- Fdxr: ISO from ClinVar PMID:25741868
- Fhit: ISO from ClinVar PMID:25741868
- Fktn: ISO from ClinVar PMID:17576681
- Flnb: ISO from ClinVar PMID:28492532
- Fn1: ISO from ClinVar PMID:25741868
- Fras1: ISO from ClinVar PMID:25741868
- G6pd: ISO from ClinVar PMID:11243133
- Gata3: ISO from ClinVar PMID:35101336
- Gigyf2: ISO from ClinVar PMID:25741868
- Gnpat: ISO from ClinVar PMID:25741868
- Golim4: ISO from ClinVar PMID:25741868
- Gpc3: ISO from ClinVar PMID:24033266
- Grik2: ISO from ClinVar PMID:25741868
- Grip1 (glutamate receptor interacting protein 1): ISO from ClinVar PMID:25741868
- Gsr: ISO from ClinVar PMID:25741868
- Gucy2e: ISO from ClinVar PMID:17576681
- Guf1: ISO from ClinVar PMID:28492532
- Hadhb: ISO from ClinVar PMID:25741868
- Havcr2: ISO from ClinVar PMID:25741868
- Hax1: ISO from ClinVar PMID:16199547
- Herc1: ISO from ClinVar PMID:28492532
- Hivep1: ISO from ClinVar PMID:28492532
- Hk1: ISO from ClinVar PMID:25741868
- Hlcs: ISO from ClinVar PMID:28492532
- Hmmr: ISO from ClinVar PMID:25741868
- Hoga1: ISO from ClinVar PMID:17576681
- Hpd: ISO from ClinVar PMID:25741868
- Hps1: ISO from ClinVar PMID:25741868
- Hspg2: ISO from ClinVar PMID:28492532
- Huwe1: ISO from ClinVar PMID:17576681
- Ids: ISO from ClinVar PMID:10215411
- Ift140: ISO from ClinVar PMID:28492532
- Ift172: ISO from ClinVar PMID:25741868; ISO from ClinVar PMID:28492532
- Ift54: ISO from ClinVar PMID:28492532
- Ikbkb: ISO from ClinVar PMID:28492532
- Il12rb1: ISO from ClinVar PMID:28492532
- Il17ra: ISO from ClinVar PMID:28492532
- Il17rc: ISO from ClinVar PMID:25741868
- Il2rb: ISO from ClinVar PMID:25741868
- Inf2: ISO from ClinVar PMID:25741868
- Inpp5k: ISO from ClinVar PMID:25741868
- Invs: ISO from ClinVar PMID:25741868
- Iqsec2: ISO from ClinVar PMID:28492532
- Irf6: ISO from ClinVar PMID:19449419
- Irf7: ISO from ClinVar PMID:25741868
- Itch: ISO from ClinVar PMID:25741868
- Itga2b: ISO from ClinVar PMID:25741868
- Itga4: ISO from ClinVar PMID:28492532
- Itga7: ISO from ClinVar PMID:24033266
- Itpr1: ISO from ClinVar PMID:25741868
- Kank1: ISO from ClinVar PMID:25741868
- Kansl1: ISO from ClinVar PMID:25741868
- Kars1: ISO from ClinVar PMID:25741868
- Kcnab2: ISO from ClinVar PMID:28492532
- Kdm5b: ISO from ClinVar PMID:25741868
- Kif1c: ISO from ClinVar PMID:25741868
- Kmt2d: ISO from ClinVar PMID:25741868; ISO from ClinVar PMID:28492532
- Knl1: ISO from ClinVar PMID:25741868
- Kras: ISO from ClinVar PMID:12110640; ISO from ClinVar PMID:15696205
- Lama2: ISO from ClinVar PMID:25741868
- Lama4: ISO from ClinVar PMID:17576681
- Lama5: ISO from ClinVar PMID:25741868
- Lars1: ISO from ClinVar PMID:16199547
- Ldha: ISO from ClinVar PMID:17576681
- Ldlr: ISO from ClinVar PMID:25741868
- Lhfpl3: ISO from ClinVar PMID:25741868
- Lias: ISO from ClinVar PMID:25741868
- Lonp1: ISO from ClinVar PMID:28492532
- Lrba: ISO from ClinVar PMID:17576681
- Lrp4: ISO from ClinVar PMID:25741868
- Lrpprc: ISO from ClinVar PMID:25741868
- Ltbp2: ISO from ClinVar PMID:28492532
- Lztr1: ISO from ClinVar PMID:25741868
- Madd (MAP-kinase activating death domain): ISO from ClinVar PMID:25741868
- Map3k6: ISO from ClinVar; ISO from ClinVar PMID:25741868
- Map4: ISO from ClinVar PMID:25741868
- Mars1: ISO from ClinVar PMID:25741868
- Mecp2: ISO from ClinVar PMID:18414213
- Mesp1: ISO from ClinVar PMID:25741868
- Mfap5: ISO from ClinVar PMID:25741868
- Mlh1: ISO from ClinVar PMID:10200055
- Mlh3: ISO from ClinVar PMID:25741868
- Mocos: ISO from ClinVar PMID:25741868
- Msh2: ISO from ClinVar PMID:11074494
- Msh3: ISO from ClinVar PMID:28492532
- Msh6: ISO from ClinVar PMID:11153917
- mt-Cytb: ISO from ClinVar PMID:25741868
- Mthfr: ISO from ClinVar PMID:16199547
- Mtr: ISO from ClinVar PMID:28492532
- Mutyh: ISO from ClinVar PMID:11818965; ISO from ClinVar PMID:16287072
- Mybpc1 (myosin binding protein C1): ISO from ClinVar PMID:25741868
- Myh11 (myosin heavy chain 11): ISO from ClinVar PMID:16199547
- Myh14: ISO from ClinVar PMID:24033266
- Myh9: ISO from ClinVar PMID:17576681
- Mylk: ISO from ClinVar PMID:24033266
- Myo7a: ISO from ClinVar PMID:24033266
- Nbn: ISO from ClinVar PMID:10398434; ISO from ClinVar PMID:16415040
- Ncor1: ISO from ClinVar PMID:25741868
- Ndrg1: ISO from ClinVar PMID:25741868
- Ndrg4: ISO from ClinVar PMID:28492532
- Ndufa11: ISO from ClinVar PMID:25741868
- Ndufa9: ISO from ClinVar PMID:28492532
- Ndufaf3 (NADH:ubiquinone oxidoreductase complex assembly factor 3): ISO from ClinVar PMID:25741868
- Ndufs4 (NADH:ubiquinone oxidoreductase subunit S4): ISO from ClinVar PMID:28492532
- Ndufv1: ISO from ClinVar PMID:28492532
- Ndufv3: ISO from ClinVar PMID:24033266
- Nek1 (NIMA-related kinase 1): ISO from ClinVar PMID:28492532
- Neo1: ISO from ClinVar PMID:25741868
- Nf1: ISO from ClinVar PMID:25741868
- Nfu1 (NFU1 iron-sulfur cluster scaffold): ISO from ClinVar PMID:25741868
- Ngly1: ISO from ClinVar PMID:17576681
- Nkap: ISO from ClinVar PMID:25741868
- Nme8 (NME/NM23 family member 8): ISO from ClinVar PMID:24033266
- Nobox: ISO from ClinVar PMID:25741868
- Nop10: ISO from ClinVar PMID:25741868
- Notch1: ISO from ClinVar PMID:15472075
- Npc1: ISO from ClinVar PMID:25741868
- Nsun2: ISO from ClinVar PMID:25741868
- Nup205: ISO from ClinVar PMID:25741868
- Nup85: ISO from ClinVar PMID:28492532
- Oas1a: ISO from ClinVar PMID:15732009
- Ogdh: ISO from ClinVar PMID:28492532
- Ogt: ISO from ClinVar PMID:28492532
- Optn: ISO from ClinVar PMID:17576681
- Otof: ISO from ClinVar PMID:24033266
- Otogl: ISO from ClinVar PMID:24033266
- P3h1: ISO from ClinVar PMID:25741868
- Palb2: ISO from ClinVar PMID:16199547; ISO from ClinVar PMID:31786208; ISO from ClinVar PMID:32242007; 1 more
- Pars2: ISO from ClinVar PMID:25741868
- Pccb: ISO from ClinVar PMID:25741868
- Pdha1: ISO from ClinVar PMID:25741868
- Pdzd7: ISO from ClinVar PMID:17576681
- Pex5: ISO from ClinVar PMID:25741868
- Pgap1: ISO from ClinVar PMID:25741868
- Pgm2: ISO from ClinVar PMID:25741868
- Phgdh: ISO from ClinVar PMID:25741868
- Phka1: ISO from ClinVar PMID:25741868
- Phka2: ISO from ClinVar PMID:17689125
- Phyh: ISO from ClinVar PMID:14974078
- Piga (phosphatidylinositol glycan anchor biosynthesis, class A): ISO from ClinVar PMID:10087994
- Pigg: ISO from ClinVar PMID:28492532
- Pign: ISO from ClinVar PMID:24033266
- Pigt: ISO from ClinVar PMID:25741868
- Pik3ca: ISO from ClinVar PMID:15016963; ISO from ClinVar PMID:17376864
- Pik3cd: ISO from ClinVar PMID:25741868
- Pkhd1 (PKHD1 ciliary IPT domain containing fibrocystin/polyductin): ISO from ClinVar PMID:26695994
- Plcg2: ISO from ClinVar PMID:25741868
- Plxna3: ISO from ClinVar PMID:25741868
- Pms1: ISO from ClinVar PMID:28492532
- Pms2: ISO from ClinVar PMID:25741868
- Pnpt1: ISO from ClinVar PMID:25741868
- Pold1: ISO from ClinVar PMID:17576681
- Pole: ISO from ClinVar PMID:25741868
- Polr3a: ISO from ClinVar PMID:28492532
- Pomt1: ISO from ClinVar PMID:18414213
- Pot1: ISO from ClinVar PMID:28492532
- Ppm1d: ISO from ClinVar PMID:23907125; ISO from ClinVar PMID:25741868
- Ppp2r3a: ISO from ClinVar PMID:25741868
- Ppt1: ISO from ClinVar PMID:28492532
- Psen2 (presenilin 2): ISO from ClinVar PMID:25741868
- Pstpip1: ISO from ClinVar PMID:28492532
- Ptch2: ISO from ClinVar PMID:25741868
- Pten (phosphatase and tensin homolog): ISO from ClinVar PMID:10232405; ISO from ClinVar PMID:17526801; ISO from ClinVar PMID:24033266
- Pum1: ISO from ClinVar PMID:25741868
- Pyroxd1: ISO from ClinVar PMID:25741868
- Rad50: ISO from ClinVar PMID:25741868
- Rad51: ISO from ClinVar PMID:10807537; ISO from ClinVar PMID:25741868
- Rad54l (RAD54 like): ISO from ClinVar PMID:25741868
- Rai1: ISO from ClinVar; ISO from ClinVar PMID:25741868
- Ranbp2: ISO from ClinVar PMID:28492532
- Rb1: ISO from ClinVar PMID:21270786; ISO from ClinVar PMID:25741868
- Rb1cc1: ISO from ClinVar PMID:25741868
- Rbm48: ISO from ClinVar PMID:28492532
- Recql: ISO from ClinVar PMID:28492532
- Reln: ISO from ClinVar PMID:28492532
- Ret: ISO from ClinVar PMID:12000816
- Rfwd3: ISO from ClinVar PMID:28492532
- Rnaseh2c: ISO from ClinVar PMID:17576681
- Rttn: ISO from ClinVar PMID:28492532
- Ryr2: ISO from ClinVar PMID:24033266
- Sacs: ISO from ClinVar PMID:19779133
- Samd11: ISO from ClinVar PMID:28492532
- Sdha: ISO from ClinVar PMID:25741868
- Sec23b: ISO from ClinVar PMID:25741868
- Sema5a: ISO from ClinVar PMID:28492532
- Serpina1: ISO from ClinVar PMID:24033266
- Sgcd: ISO from ClinVar PMID:24033266
- Sgpl1: ISO from ClinVar PMID:25741868
- Slc12a6: ISO from ClinVar PMID:28492532
- Slc16a1: ISO from ClinVar PMID:25741868
- Slc17a5: ISO from ClinVar PMID:25741868
- Slc22a5: ISO from ClinVar PMID:18673259
- Slc25a29: ISO from ClinVar PMID:25741868
- Slc44a4: ISO from ClinVar PMID:25741868
- Slc6a8: ISO from ClinVar PMID:15154114
- Slc6a9: ISO from ClinVar PMID:28492532
- Slco5a1: ISO from ClinVar PMID:28492532
- Smad4: ISO from ClinVar PMID:25186627
- Smarcal1: ISO from ClinVar PMID:25741868
- Smoc2: ISO from ClinVar PMID:28492532
- Snx14: ISO from ClinVar PMID:28492532
- Sos1: ISO from ClinVar PMID:10675333
- Sp110 (SP110 nuclear body protein): ISO from ClinVar PMID:28492532
- Spg11: ISO from ClinVar PMID:25741868
- Sptan1: ISO from ClinVar PMID:25741868
- Srp72 (signal recognition particle 72): ISO from ClinVar PMID:28492532
- Srpx2: ISO from ClinVar PMID:25741868
- Stac3: ISO from ClinVar PMID:25741868
- Stat1: ISO from ClinVar PMID:28492532
- Sting1: ISO from ClinVar PMID:25741868
- Stt3a: ISO from ClinVar PMID:25741868
- Syne1: ISO from ClinVar PMID:25401298
- Szt2: ISO from ClinVar PMID:25741868
- Tab2: ISO from ClinVar PMID:28492532
- Tap1: ISO from ClinVar PMID:24033266
- Tbc1d24: ISO from ClinVar PMID:28492532
- Tbcd: ISO from ClinVar PMID:16199547
- Tbk1: ISO from ClinVar PMID:25741868
- Tcof1 (treacle ribosome biogenesis factor 1): ISO from ClinVar PMID:25741868
- Tgfbr1: ISO from ClinVar PMID:28492532
- Tgm1: ISO from ClinVar PMID:10914678
- Tjp2: ISO from ClinVar PMID:25741868
- Tmc1: ISO from ClinVar PMID:28492532
- Tmem126a: ISO from ClinVar PMID:25741868
- Tmem67: ISO from ClinVar PMID:16199547
- Tnni2: ISO from ClinVar PMID:25741868
- Tns2: ISO from ClinVar PMID:28492532
- Tnxb: ISO from ClinVar PMID:25741868
- Tor1aip1: ISO from ClinVar PMID:25741868
- Tp53: ISO from ClinVar PMID:10411893; ISO from ClinVar PMID:32817165
- Tpp1: ISO from ClinVar PMID:28492532
- Trappc11: ISO from ClinVar PMID:28492532
- Trappc9: ISO from ClinVar PMID:25741868
- Trim28: ISO from ClinVar PMID:28492532
- Triobp: ISO from ClinVar PMID:25741868
- Trip4: ISO from ClinVar PMID:28492532
- Trrap: ISO from ClinVar PMID:28492532
- Tsc1: ISO from ClinVar PMID:25741868
- Tsen54: ISO from ClinVar PMID:17576681
- Twnk (twinkle mtDNA helicase): ISO from ClinVar PMID:25741868
- Txn2: ISO from ClinVar PMID:17576681
- Tyrobp (transmembrane immune signaling adaptor Tyrobp): ISO from ClinVar PMID:17576681
- Ubap1l: ISO from ClinVar PMID:25741868
- Unc13d: ISO from ClinVar PMID:24033266
- Uros: ISO from ClinVar PMID:25741868
- Ush1c (USH1 protein network component harmonin): ISO from ClinVar PMID:24033266
- Ush2a: ISO from ClinVar PMID:24033266
- Utp4: ISO from ClinVar PMID:28492532
- Vcp: ISO from ClinVar PMID:17576681
- Vps13a (vacuolar protein sorting 13 homolog A): ISO from ClinVar PMID:28492532
- Vps13b: ISO from ClinVar PMID:15154116
- Vps33b: ISO from ClinVar PMID:25741868
- Vps35: ISO from ClinVar PMID:25741868
- Wdr36: ISO from ClinVar PMID:25741868
- Wdr62 (WD repeat domain 62): ISO from ClinVar PMID:25741868
- Wrn: ISO from ClinVar PMID:25741868
- Wwox: ISO from ClinVar PMID:25741868
- Xrcc4: ISO from ClinVar PMID:28492532
- Zcchc8: ISO from ClinVar PMID:25741868
- Zfp462: ISO from ClinVar PMID:25741868
- Zfyve26: ISO from ClinVar PMID:25741868

Genes annotated directly: ISO from ClinVar (6356):
4921524L21Rikl2, 4930474N05Rikl, 6430548M08Rikl, A3galt2, Aaas, Aacs, Aadat, Aak1, Aasdh, Aass, Aatf, Aatk, Abat, Abca1, Abca12, Abca13, Abca2, Abca3, Abca5, Abca7, Abca8, Abca8a, Abcb10, Abcb11, Abcb5,
Abcb6, Abcb7, Abcb8, Abcc1, Abcc10, Abcc12, Abcc5, Abcc9, Abcd2, Abcd3, Abce1, Abcf1, Abcg1, Abcg2, Abhd1, Abhd10, Abhd11, Abhd12, Abhd12b, Abhd17b, Abhd17c, Abhd18, Abhd3, Abhd4, Abi1,
Abi3bp, Abl1, Abl2, Ablim1, Ablim2, Abo, Abraxas1, Abtb2, Abtb3, Acaa1a, Acaca, Acacb, Acad8, Acad9, Acadvl, Acan, Acap1, Acap2, Acap3, Acat1, Acbd4, Acbd6, Accs, Ace, Ace2,
Acer3, Acin1, Acly, Acot11, Acot7, Acot9, Acox2, Acox3, Acp2, Acp6, Acrbp, Acsf2, Acsl1, Acsl3, Acsm4, Acsm5, Acss1, Actl6a, Actmap, Actn1, Actn2, Actr10, Actr1b, Actr2, Acvr1,
Acvr2a, Acyp1, Adam11, Adam12, Adam19, Adam23, Adam32, Adam9, Adamts1, Adamts12, Adamts14, Adamts15, Adamts16, Adamts17, Adamts2, Adamts4, Adamts5, Adamtsl1, Adamtsl3, Adamtsl5, Adar, Adarb1, Adat1, Adck2, Adck5,
Adcy1, Adcy10, Adcy2, Adcy3, Adcy4, Adcy5, Adcy9, Adcyap1, Add3, Adgb, Adgra3, Adgrb1, Adgrb3, Adgrd1, Adgre1, Adgre5, Adgrg6, Adgrg7, Adgrl1, Adgrl2, Adgrl3, Adgrl4, Adh1c, Adipor1, Adipor2,
Adissp, Adk, Adprh, Adprhl1, Adprs, Adss1, Adss2, Aebp1, Aen, Afap1, Afap1l1, Afap1l2, Afdn, Aff1, Aff2, Afg1l, Afg3l2, Afmid, Aftph, Aga, Agap3, Agbl1, Agbl2, Agbl4, Agbl5,
Agfg1, Aggf1, Agk, Ago1, Ago2, Ago3, Agpat3, Agpat4, Agps, Agtrap, Ahcyl2, Ahi1, Aif1, Ajap1, Ajuba, Ak5, Ak7, Ak8, Ak9, Akap1, Akap10, Akap11, Akap12, Akap13, Akap6,
Akap7, Akap8, Akap8l, Akna, Aknad1, Akr1a1, Akr1b1, Akr7a2, Akr7a3, Akt2, Alad, Alas1, Aldh16a1, Aldh18a1, Aldh1a1, Aldh1l1, Aldh1l2, Aldh2, Aldh3b2, Aldh3b3, Aldh4a1, Aldh5a1, Aldh9a1, Alg1, Alg11,
Alg13, Alg3, Alg9, Alkal2, Alkbh3, Alkbh7, Alms1, Alox15, Alox5, Alpk1, Als2, Als2cl, Ambra1, Amd1, Amdhd2, Amfr, Ampd1, Amy1, Amz1, Anapc1, Anapc15, Anapc4, Anapc5, Angel2, Angpt1,
Ank2, Ank3, Ankar, Ankdd1a, Ankdd1b, Ankib1, Ankle2, Ankmy1, Ankrd10, Ankrd12, Ankrd13a, Ankrd13c, Ankrd16, Ankrd17, Ankrd2, Ankrd22, Ankrd27, Ankrd34c, Ankrd44, Ankrd50, Ankrd54, Ankrd6, Anks1a, Anln, Ano1,
Ano2, Ano3, Ano4, Ano5, Ano7, Ano9, Anp32a, Anp32e, Anpep, Antxr1, Antxrl1, Anxa2, Anxa3, Anxa4, Anxa5, Anxa6, Aoah, Aox1, Ap1g1, Ap1m2, Ap1s2, Ap2a1, Ap2a2, Ap2b1, Ap2m1,
Ap2s1, Ap3d1, Ap3m2, Ap4e1, Ap4m1, Ap4s1, Ap5m1, Apba2, Apba3, Apbb2, Apbb3, Apcdd1, Apex1, Aph1b, Apip, Aplp1, Aplp2, Apmap, Apobec2, Apobr, Apol2, Apol9a, Apold1, Appl1, Appl2,
Aprt, Aptx, Aqp11, Aqr, Ar, Araf, Arap3, Arb2a, Arel1, Arf1, Arfgap1, Arfgap2, Arfgap3, Arfgef1, Arfgef2, Arfgef3, Arfip1, Arhgap1, Arhgap10, Arhgap18, Arhgap23, Arhgap26, Arhgap27, Arhgap29, Arhgap31,
Arhgap32, Arhgap35, Arhgap39, Arhgap4, Arhgap40, Arhgap42, Arhgap45, Arhgap9, Arhgdia, Arhgdib, Arhgef1, Arhgef10l, Arhgef11, Arhgef12, Arhgef15, Arhgef17, Arhgef18, Arhgef19, Arhgef2, Arhgef26, Arhgef28, Arhgef33, Arhgef38, Arhgef40, Arhgef7,
Arid1a, Arid1b, Arid3a, Arid3b, Arid4a, Arid4b, Arid5b, Arih1, Arih2, Arl10, Arl14ep, Arl3, Arl5a, Arl5b, Arl6ip1, Arl6ip6, Arl8b, Armc1, Armc3, Armc5, Armc6, Armc7, Armc9, Armcx1, Armcx2,
Armcx4, Armh1, Armh3, Armh4, Arnt, Arnt2, Arpc1a, Arpc1b, Arpc2, Arpc3, Arpp19, Arrb1, Arrdc1, Arrdc3, Arsb, Arsk, Art3, Arvcf, Asap1, Asap2, Asap3, Asb11, Asb2, Asb4, Asb6
